Structure: saccus dorsalis
Species: Danio rerio
Database: Alliance of Genome Resources curated wild-type expression
Identifier: ZFA:0000582
Parent terms: is a anatomical entity; is a portion of tissue; part of epithalamus
Aspect: zebrafish anatomy

Genes expressed here (5):
- cdh6 (cadherin 6): (Adult, RNA in situ) PMID:25612302
- cyp19a1b (cytochrome P450 family 19 subfamily A member 1b): (Adult, RNA in situ) PMID:15474538
- id1 (inhibitor of DNA binding 1, HLH protein): (Adult, RNA in situ) PMID:26107416
- pcdh17 (protocadherin 17): (Adult, RNA in situ) PMID:25612302
- pcdh19 (protocadherin 19): (Adult, RNA in situ) PMID:25612302
